GO term: positive regulation of phagosome maturation
Species: Homo sapiens
Database: Gene Ontology annotations
Description: Any process that activates or increases the frequency, rate or extent of phagosome maturation.
Identifier: GO:1905164
Synonyms: up regulation of phagosome maturation; up-regulation of phagosome maturation; upregulation of phagosome maturation
Parent terms: is a positive regulation of organelle organization; is a regulation of phagosome maturation
Regulates: positively regulates phagosome maturation
Aspect: biological process
Evidence codes: ISS sequence or structural similarity

Genes annotated directly (1):
- PLA2G5 (phospholipase A2 group V): involved in, ISS
